Organism: Homo sapiens
Source: Harmonizome dataset GeneSigDB Published Gene Signatures
Set type: PubMedID
Association: gene-PubMedID associations by PubMedID of publication reporting gene signature
Measurement: association by data aggregation

Genes (39):
- ACKR1 (atypical chemokine receptor 1 (Duffy blood group))
- ADD2 (adducin 2)
- ANK1 (ankyrin 1)
- APLNR (apelin receptor)
- ART4 (ADP-ribosyltransferase 4 (inactive) (Dombrock blood group))
- CALB1 (calbindin 1)
- CXCL8 (C-X-C motif chemokine ligand 8)
- DOCK9 (dedicator of cytokinesis 9)
- EPB42 (erythrocyte membrane protein band 4.2)
- ERMAP (erythroblast membrane associated protein (Scianna blood group))
- FKBPL (FKBP prolyl isomerase like)
- GDF15 (growth differentiation factor 15)
- GYPA (glycophorin A (MNS blood group))
- GYPB (glycophorin B (MNS blood group))
- GYPE (glycophorin E (MNS blood group))
- HBZ (hemoglobin subunit zeta)
- HPS1 (HPS1 biogenesis of lysosomal organelles complex 3 subunit 1)
- IFI27 (interferon alpha inducible protein 27)
- IL15RA (interleukin 15 receptor subunit alpha)
- KEL (Kell metallo-endopeptidase (Kell blood group))
- MID1 (midline 1)
- MST1 (macrophage stimulating 1)
- NUDT4 (nudix hydrolase 4)
- PAPPA (pappalysin 1)
- PHF21B (PHD finger protein 21B)
- PKLR (pyruvate kinase L/R)
- PLEK2 (pleckstrin 2)
- PRDX2 (peroxiredoxin 2)
- RAP1GAP (RAP1 GTPase activating protein)
- RECQL4 (RecQ like helicase 4)
- RHD (Rh blood group D antigen)
- SORBS1 (sorbin and SH3 domain containing 1)
- SPTB (spectrin beta, erythrocytic)
- TGM2 (transglutaminase 2)
- TMOD1 (tropomodulin 1)
- TNS1 (tensin 1)
- TNXB (tenascin XB)
- TRIM10 (tripartite motif containing 10)
- TSPO2 (translocator protein 2)

Gene set: 15955831-Table4
Study: PMID:15955831
Link: http://genesigdb.org/genesigdb/signaturedetail.jsp?signatureId=15955831-Table4
